Organism: Homo sapiens
Source: Human Protein Atlas

Genes (75):
- PNPLA5 (patatin like domain 5, triacylglycerol lipase)
- ENSG00000249141
- LOC122319696 (uncharacterized LOC122319696)
- H3-5 (H3.5 histone)
- CSNK2A3 (casein kinase 2 alpha 3)
- KIF4B (kinesin family member 4B)
- GSK3B (glycogen synthase kinase 3 beta)
- GET1-SH3BGR (GET1-SH3BGR readthrough)
- ENSG00000288841
- RPL10L (ribosomal protein L10 like)
- ENSG00000259066
- SUMO4 (small ubiquitin like modifier 4)
- LOC128031833 (uncharacterized LOC128031833)
- LOC128092246 (uncharacterized LOC128092246)
- LOC127933115 (uncharacterized LOC127933115)
- KCTD10 (potassium channel tetramerization domain containing 10)
- EBAG9UORF (uncharacterized EBAG9uORF)
- CSNK1A1L (casein kinase 1 alpha 1 like)
- PPP1R12A (protein phosphatase 1 regulatory subunit 12A)
- ENSG00000267618
- ENSG00000249967
- LOC128071547 (uncharacterized LOC128071547)
- PNPT1 (polyribonucleotide nucleotidyltransferase 1)
- PPIAL4G (peptidylprolyl isomerase A like 4G)
- ZIM3 (zinc finger imprinted 3)
- HNRNPA1L3 (heterogeneous nuclear ribonucleoprotein A1 like 3)
- ENSG00000268465
- ENSG00000289025
- RPEL1 (ribulose-5-phosphate-3-epimerase like 1)
- ENSG00000289763
- RPS10-NUDT3 (RPS10-NUDT3 readthrough)
- LIPJ (lipase family member J)
- UBE2NL (ubiquitin conjugating enzyme E2 N like (gene/pseudogene))
- ENSG00000285404
- FKBP1C (FKBP prolyl isomerase family member 1C)
- CAPZA2 (capping actin protein of muscle Z-line subunit alpha 2)
- FYRD1 (FYRN and FYRC domains INO80 complex interactor 1)
- P3R3URF-PIK3R3 (P3R3URF-PIK3R3 readthrough)
- NACA2 (nascent polypeptide associated complex subunit alpha 2)
- SYNJ2BP-COX16 (SYNJ2BP-COX16 readthrough)
- AZIN2 (antizyme inhibitor 2)
- ENSG00000289282
- LOC128125814 (uncharacterized LOC128125814)
- OR11H4 (olfactory receptor family 11 subfamily H member 4)
- ENSG00000111780
- UPK3BL2 (uroplakin 3B like 2)
- TBL1Y (transducin beta like 1 Y-linked)
- LOC128031837 (uncharacterized LOC128031837)
- TBK1 (TANK binding kinase 1)
- PABPC3 (poly(A) binding protein cytoplasmic 3)
- ENSG00000255432
- ARIH1 (ariadne RBR E3 ubiquitin protein ligase 1)
- ACTBL2 (actin beta like 2)
- FADS6 (fatty acid desaturase 6)
- CASP12 (caspase 12 (gene/pseudogene))
- ENSG00000282278
- VEGFD (vascular endothelial growth factor D)
- POTEJ (POTE ankyrin domain family member J)
- LOC128092248 (uncharacterized LOC128092248)
- MIURF (mitochondrial elongation factor 1 upstream open reading frame)
- LOC128071544 (uncharacterized LOC128071544)
- FRS2 (fibroblast growth factor receptor substrate 2)
- EIF5AL1 (eukaryotic translation initiation factor 5A like 1)
- LOC128031832 (uncharacterized LOC128031832)
- ENSG00000268434
- IGBP1C (IGBP1 family member C)
- PGAM4 (phosphoglycerate mutase family member 4)
- TMEM174 (transmembrane protein 174)
- UPK3BL1 (uroplakin 3B like 1)
- TSSK1B (testis specific serine kinase 1B)
- DMRTC1B (DMRT like family C1B)
- EMC2 (ER membrane protein complex subunit 2)
- ENSG00000268643
- LCE1D (late cornified envelope 1D)
- ZNF891 (zinc finger protein 891)

Gene class: Cell line expression cluster 61: BICR 18 - Protein kinases
